Thiel-Behnke corneal dystrophy
Mus musculus, Alliance of Genome Resources disease annotations

An epithelial-stromal TGFBI dystrophy that is characterized by recurrent erosions and honeycomb-shaped opacification located in the cornea, proteinaceous deposits in the anterior stroma and subepithelium, and progressive early vision loss, and has material basis in autosomal dominant inheritance of heterozygous mutation of transforming growth factor beta-induced gene located in chromosome 5q31.1, which encodes keratoepithelin. Abnormalities lead to increased protein deposition and disruption especially of Bowman's membrane of the cornea.

Identifier: DOID:0060455
Synonyms: anterior limiting membrane dystrophy type II; CDB2; CDTB; corneal dystrophy honeycomb-shaped; corneal dystrophy of Bowman layer, type II; corneal dystrophy of the Bowman layer, type 2
Parent terms: is a autosomal dominant disease; is a epithelial-stromal TGFBI dystrophy
Evidence codes: IEA electronic annotation

Associated genes (1):
- Tgfbi (transforming growth factor, beta induced): implicated via orthology, IEA based on TGFBI (Hsa)
